# endoplasmic reticulum tubular network formation

Organism: Gallus gallus
Source: Gene Ontology annotations
Aspect: biological process
Evidence codes: IBA biological aspect of ancestor; IEA electronic annotation; ISS sequence or structural similarity

The aggregation, arrangement and bonding together of a set of components to form the endoplasmic reticulum (ER) tubular network. The ER tubular network is the ER part that comprises the membranes with high curvature in cross-section.

Genes annotated directly (3):
- ARL6IP1 (ADP ribosylation factor like GTPase 6 interacting protein 1): involved in, IBA; IEA
- RTN1 (reticulon 1): involved in, IBA
- ZFYVE27 (zinc finger FYVE-type containing 27): involved in, IEA; IBA; ISS

Identifier: GO:0071787
Synonyms: endoplasmic reticulum tubular network assembly; ER tubular network assembly; ER tubular network formation
Parent terms: is a cellular component assembly; is a endoplasmic reticulum tubular network organization
